Disease: congenital disorder of glycosylation Iaa
Species: Homo sapiens
Database: Alliance of Genome Resources disease annotations
Description: A congenital disorder of glycosylation I that is characterized by fibroblasts with reduced dolichol profiles and enhanced accumulation of free cholesterol and has material basis in homozygous mutation in the NUS1 gene on chromosome 6q22.
Identifier: DOID:0080553
Synonyms: CDG1AA; congenital disorder of glycosylation 1aa; congenital disorder of glycosylation type 1AA; congenital disorder of glycosylation type Iaa
Parent terms: is a congenital disorder of glycosylation type I; is a autosomal recessive disease
Evidence codes: IAGP association of genotype and phenotype

Associated genes (1):
- NUS1 (NUS1 dehydrodolichyl diphosphate synthase subunit): implicated, IAGP
